Organism: Homo sapiens
Source: Harmonizome dataset PID Pathways
Set type: pathway
Association: protein-pathway associations from curated pathways
Measurement: association by literature curation

Genes (29):
- AKT1 (AKT serine/threonine kinase 1)
- AKT3 (AKT serine/threonine kinase 3)
- CXCR4 (C-X-C motif chemokine receptor 4)
- FLT1 (fms related receptor tyrosine kinase 1)
- GNA11 (G protein subunit alpha 11)
- GNA12 (G protein subunit alpha 12)
- GNA13 (G protein subunit alpha 13)
- GNA14 (G protein subunit alpha 14)
- GNA15 (G protein subunit alpha 15)
- GNAI1 (G protein subunit alpha i1)
- GNAI2 (G protein subunit alpha i2)
- GNAI3 (G protein subunit alpha i3)
- GNAO1 (G protein subunit alpha o1)
- GNAQ (G protein subunit alpha q)
- GNAZ (G protein subunit alpha z)
- ITGAV (integrin subunit alpha V)
- ITGB3 (integrin subunit beta 3)
- JAK2 (Janus kinase 2)
- MAPK1 (mitogen-activated protein kinase 1)
- MAPK3 (mitogen-activated protein kinase 3)
- PDGFB (platelet derived growth factor subunit B)
- PDGFRB (platelet derived growth factor receptor beta)
- RAC1 (Rac family small GTPase 1)
- RHOA (ras homolog family member A)
- S1PR1 (sphingosine-1-phosphate receptor 1)
- S1PR2 (sphingosine-1-phosphate receptor 2)
- S1PR3 (sphingosine-1-phosphate receptor 3)
- SRC (SRC proto-oncogene, non-receptor tyrosine kinase)
- VEGFA (vascular endothelial growth factor A)

Gene list: S1P3 pathway
Link: http://public.ndexbio.org/#/network/7cb02d01-6195-11e5-8ac5-06603eb7f303
